RTN4RL2
Homo sapiens, miEAA, miRTarBase mature

microRNAs (10):
- hsa-miR-1203
- hsa-miR-128-1-5p
- hsa-miR-128-2-5p
- hsa-miR-363-5p
- hsa-miR-4743-5p
- hsa-miR-5587-3p
- hsa-miR-6745
- hsa-miR-6781-5p
- hsa-miR-6786-5p
- hsa-miR-8071
